Gene set: 18223198-Table5
Species: Homo sapiens
Database: Harmonizome dataset GeneSigDB Published Gene Signatures
Study: PMID:18223198
Link: http://genesigdb.org/genesigdb/signaturedetail.jsp?signatureId=18223198-Table5
Set type: PubMedID
Association: gene-PubMedID associations by PubMedID of publication reporting gene signature
Measurement: association by data aggregation

Genes (33):
ABCA8, ANGPT1, ARPP21, ATP1A3, C4B, CDC42, COL1A2, CPM, DCN, ECM2, EGR3, ENC1, EVI2B, GABRA1, GAS1, ID4, IGF2, KANK2, KLF4, LAMP2, LYZ, NEFL, OMD, PCDH8, PCSK1,
PLK2, RGS4, SCG2, SCN3B, STMN2, SYT1, TAC1, ZIC1
